# regulation of trans-synaptic signaling by endocannabinoid, modulating synaptic transmission (GO:0150036)

Organism: Mus musculus
Source: miEAA, GO Annotations indirect mature

microRNAs (10):
- mmu-miR-425-5p
- mmu-miR-592-5p
- mmu-miR-669n
- mmu-miR-129-5p
- mmu-miR-758-3p
- mmu-miR-297c-5p
- mmu-miR-297a-5p
- mmu-miR-297b-5p
- mmu-miR-136-5p
- mmu-miR-34b-5p
